# nervous system inclusion bodies

Organism: Rattus norvegicus
Source: Rat Genome Database, Mammalian Phenotype annotations

nuclear or cytoplasmic aggregates of stainable substances within cells of the nervous system

Genes whose perturbation gives this phenotype (1):
- Gla (galactosidase, alpha): PMID:29563343

Identifier: MP:0014062
Parent terms: is a abnormal nervous system morphology
